microRNA set: regulation of respiratory burst (GO:0060263)
Species: Mus musculus
Database: miEAA, GO Annotations indirect mature

microRNAs (16):
mmu-miR-10a-5p, mmu-miR-10b-5p, mmu-miR-1195, mmu-miR-1199-5p, mmu-miR-124-3p, mmu-miR-151-5p, mmu-miR-290a-5p, mmu-miR-292a-5p, mmu-miR-298-5p, mmu-miR-3089-5p, mmu-miR-339-5p, mmu-miR-5135, mmu-miR-665-3p, mmu-miR-706, mmu-miR-709, mmu-miR-804
